GO term: positive regulation of D-glucose import across plasma membrane
Species: Rattus norvegicus
Database: Gene Ontology annotations
Description: Any process that activates or increases the frequency, rate or extent of the import of the hexose monosaccharide glucose into a cell.
Identifier: GO:0046326
Synonyms: positive regulation of glucose import; positive regulation of glucose uptake; up regulation of glucose import; up-regulation of glucose import; upregulation of glucose import
Parent terms: is a positive regulation of D-glucose transmembrane transport; is a regulation of D-glucose import across plasma membrane
Regulates: positively regulates D-glucose import across plasma membrane
Aspect: biological process
Evidence codes: IBA biological aspect of ancestor; IC inferred by curator; IDA direct assay; IEA electronic annotation; IMP mutant phenotype; ISO sequence orthology; ISS sequence or structural similarity; NAS non-traceable author statement

Genes annotated directly (20):
- Adipor2 (adiponectin receptor 2): involved in, IMP PMID:17569760
- Akt2 (AKT serine/threonine kinase 2): acts upstream of or within, ISO | involved in, IMP PMID:18335029; ISO
- C1qtnf12 (C1q and TNF related 12): acts upstream of or within, ISO | involved in, IBA
- Capn10 (calpain 10): acts upstream of, ISO | involved in, ISO
- Crebl2 (cAMP responsive element binding protein-like 2): involved in, ISS; ISO
- Erbb3 (erb-b2 receptor tyrosine kinase 3): involved in, IMP PMID:14711829; IEA
- Erbb4 (erb-b2 receptor tyrosine kinase 4): involved in, IMP PMID:16740635; IEA
- Erfe (erythroferrone): involved in, IBA
- Igf1 (insulin-like growth factor 1): involved in, ISS; ISO
- Mfn2 (mitofusin 2): involved in, IMP PMID:25034891
- Mif (macrophage migration inhibitory factor): involved in, IMP PMID:11086030
- Oga (O-GlcNAcase): involved in, IMP PMID:16000877
- Prkaa1 (protein kinase AMP-activated catalytic subunit alpha 1): involved in, NAS PMID:11903059
- Prkcd (protein kinase C, delta): involved in, IMP PMID:17098211
- Pth (parathyroid hormone): involved in, ISS; IEA; ISO
- Rab13 (RAB13, member RAS oncogene family): involved in, IC PMID:21041651
- Rab8a (RAB8A, member RAS oncogene family): involved in, IC PMID:21041651
- Rap1a (RAP1A, member of RAS oncogene family): involved in, IMP PMID:17450172
- Rasa1 (RAS p21 protein activator 1): involved in, IMP PMID:7588705
- Sorbs1 (sorbin and SH3 domain containing 1): involved in, ISS (happens during response to insulin); ISO

Genes annotated directly: acts upstream of or within, ISO (11):
Repin1, C1qtnf2, Klf15, Adipoq, Gpc3, C2cd5, Tert, Mef2a, Mapk14, Rnasel, Slc1a2

Genes annotated directly: involved in, ISO (10):
- Fgf21 (fibroblast growth factor 21)
- Mir223 (microRNA 223)
- Ins2 (insulin 2)
- Irs1 (insulin receptor substrate 1)
- Insr (insulin receptor)
- Ptpn11 (protein tyrosine phosphatase, non-receptor type 11)
- Akt1 (AKT serine/threonine kinase 1)
- Appl1 (adaptor protein, phosphotyrosine interacting with PH domain and leucine zipper 1)
- Rhoq (ras homolog family member Q)
- Ocln (occludin)

Genes annotated directly: involved in, IEA; ISO (8):
Osbpl8 Irs2 Opn3 Prkci Pou4f2 Itln1 Fgf19 Nfe2l2

Shown not to apply (1):
- Glp1r (glucagon-like peptide 1 receptor): involved in, IDA PMID:12093887
